Organism: Sus scrofa
Source: Gene Ontology annotations
Aspect: biological process
Evidence codes: IEA electronic annotation

Genes annotated directly (1):
- RTEL1 (regulator of telomere elongation helicase 1): involved in, IEA

Further genes annotated to more specific terms (1):
- POT1 (protection of telomeres 1)

GO term: positive regulation of telomeric loop disassembly
Any process that activates or increases the frequency, rate or extent of telomeric loop disassembly.
Identifier: GO:1904535
Synonyms: positive regulation of T loop disassembly; up regulation of T loop disassembly; up regulation of telomeric loop disassembly; up-regulation of T loop disassembly; up-regulation of telomeric loop disassembly; upregulation of T loop disassembly
Parent terms: is a positive regulation of telomere maintenance; is a regulation of telomeric loop disassembly
Regulates: positively regulates telomeric loop disassembly
Child terms with annotated genes: positive regulation of telomeric D-loop disassembly (1)
